Organism: Homo sapiens
Source: Human Phenotype Ontology gene annotations

Genes with this phenotype in their diseases (1):
- HLCS (holocarboxylase synthetase): holocarboxylase synthetase deficiency (OMIM:253270, 1/1)

Phenotype: Reduced holocarboxylase synthetase activity in cultured fibroblasts
Concentration or activity of holocarboxylase synthetase (EC 6.3.4.10) as measured in cultured fibroblasts is below the limits of normal.
Identifier: HP:4000200
Parent terms: is a Abnormal enzyme activity in cultured fibroblasts
